# DNA replication factor A complex

Organism: Arabidopsis thaliana
Source: Gene Ontology annotations
Aspect: cellular component
Evidence codes: IBA biological aspect of ancestor

A conserved heterotrimeric complex that binds nonspecifically to single-stranded DNA and is required for multiple processes in eukaryotic DNA metabolism, including DNA replication, DNA repair, and recombination. In all eukaryotic organisms examined the complex is composed of subunits of approximately 70, 30, and 14 kDa.

Genes annotated directly: part of, IBA (9):
- AT1G52950 (Nucleic acid-binding, OB-fold-like protein)
- AT2G05642 (Nucleic acid-binding, OB-fold-like protein)
- AT4G19130 (Replication factor-A protein 1-like protein)
- RPA1A (replication protein A 1A)
- RPA2 (replicon protein A2)
- RPA32B (Replication protein A, subunit RPA32)
- RPA70B (RPA70-kDa subunit B)
- RPA70C (Replication factor-A protein 1-like protein)
- RPA70D (Replication factor-A protein 1-like protein)

Identifier: GO:0005662
Synonyms: replication protein A; RPA
Parent terms: is a nuclear protein-containing complex; part of nuclear replisome
